PIP5K1C (phosphatidylinositol-4-phosphate 5-kinase type 1 gamma)
Homo sapiens, KEA3, prePPI library

Content: binding partners predicted by PrePPI

Interacting proteins (95):
ACTB, AKT1, AP1B1, AP2A1, AP2A2, AP2B1, APP, ARF6, BTK, CD81, CDH1, CDK5, CUL3, DAB2, DGKD, DRD1, DVL1, EGFR, EP300, EZR, FN1, FYN, GALR2, GPLD1, GRB2,
GSK3A, HDHD2, HTR2A, ILK, INPPL1, IP6K1, IP6K3, IQGAP1, ITGA7, ITGB2, KALRN, L1CAM, LAPTM4B, LIMK1, LRP2, MOV10, MTOR, NCK2, NR1H2, NUMBL, PDGFB, PI4K2A, PI4KA, PI4KB, PIK3C2A,
PIK3C2B, PIK3C3, PIK3CA, PIK3CB, PIK3CD, PIK3CG, PIK3R1, PIKFYVE, PIP4K2A, PIP4K2B, PIP4K2C, PIP5K1A, PIP5K1B, PIP5K1C, PIP5KL1, PIPSL, PLCD1, PLCG1, PLD1, PNPLA6, PRKCA, PTPN11, RAB3A, RABGGTB, RAC1,
RXRA, SH2B1, SIRT1, SLC27A1, SMPD1, SNX5, SYNJ2, TAOK2, TLN1, TLN2, TRIB3, ULK1, ULK2, VAV2, YWHAB, YWHAE, YWHAG, YWHAH, YWHAQ, YWHAZ
